# Autoimmune hemolytic anemia-autoimmune thrombocytopenia-primary immunodeficiency syndrome ORPHA:444463

Organism: Homo sapiens
Source: Enrichr library Orphanet Augmented 2021
Set type: genes associated with a disease
Resource: http://www.orphadata.org/

Genes (101):
ACAP2, AQR, ATAD2B, ATM, BCLAF1, BTAF1, CCDC18, CCDC66, CDC40, CENPC, CEP135, CEP192, CEP350, CEP57, CHD1, CNOT2, CNTRL, CTDSPL2, DIS3, EDRF1, ERCC6L2, FAM76B, FOXN2, GABPA, HAUS3,
HELZ, ICE2, INTS6, KDM5A, MCPH1, MIS18BP1, MPHOSPH9, MYSM1, N4BP2, NAA16, NCBP1, NIPBL, NOL8, NPAT, OSBPL8, PAPOLG, PCM1, PDS5A, PHF3, PHIP, PIBF1, PIKFYVE, PPHLN1, PPIP5K2, PPP1R12A,
PPP6R3, PPWD1, PRP4K, PRPF40A, RANBP2, RAPGEF6, RASA2, RBM26, RBM39, RNGTT, ROCK1, SACM1L, SBNO1, SCAF11, SENP6, SETX, SF3B1, SHPRH, SLTM, SMC5, SMCHD1, SP3, SRSF10, TAF2, TASOR,
TENT2, TGS1, THUMPD1, TPP2, TPR, TRAPPC11, TRAPPC8, TRPM7, U2SURP, UBR1, UHRF2, USP24, USP34, WAPL, WASHC4, WDR36, WRN, XPO4, XRN1, YTHDC2, ZBTB11, ZFC3H1, ZGRF1, ZNF207, ZNF451,
ZNF644
